Organism: Homo sapiens
Source: Enrichr library Rare Diseases AutoRIF Gene Lists
Set type: genes associated with a disease
Resource: https://amp.pharm.mssm.edu/geneshot/

Genes (62):
PDGFRB CD4 COL2A1 NR4A1 IL4 COL9A2 SLC16A10 EGR1 SOX9 SLC26A1 COL9A3 ADRB2 PAPSS2 SLC26A8 FGF1 IRF1 C3 CAMK1 CFTR GALE RPS14 SPARC IL5 SLC13A4 NPS
TAT PTHLH ARSL MATN3 FGFR3 FGF2 SLC26A11 CAD HGS KY CD44 CSF1R SLC26A2 SLC26A9 IL9 STS IL3 SAT1 SLC26A6 COL9A1 SLC26A4 CTSK HMMR C2 FEV
TGFB1 C5 MATR3 CAST CHST3 SLC35B2 SLC26A5 SLC26A3 SLC26A7 PCNA DCN FMOD

Set: Diastrophic dysplasia
